MP_INCREASED_CELLULAR_SENSITIVITY_TO_HYDROGEN_PEROXIDE_INDUCED_CELL_DEATH
Mus musculus, MSigDB 2026.2.Mm, Mammalian Phenotype Ontology

greater incidence of cell death following exposure to hydrogen peroxide

Exact source: MP:0008406

Members (25):
AA467197, Aifm1, Atmin, Cc2d1a, Ccdc6, Cp, Crybb2, Ddias, Gclm, Gpx1, Gpx7, Mapkap1, Mir144, Mir451a, Nfe2l2, Prdx1, Prdx2, Rit1, Sesn2, Sirt7, Slc1a1, Slc1a3, Stc2, Tmem175, Vasn
